ZNF107 (zinc finger protein 107)
Homo sapiens, ChEA3 tissue library, skin

Content: genes co-expressed with the factor in samples of this tissue

Co-expressed genes (300):
N4BP2, ZNF138, DCP2, ZNF43, STRBP, ZNF678, CXADR, MDN1, ARFGEF1, CHD7, ZNF121, ATF7IP, FAM184A, ZNF91, ZBTB44, ZNF525, JMJD1C, ZNF462, RABGAP1L, BRWD1, MATR3, PREX2, ZNF589, IQGAP2, UBR5,
UBN2, RBM12B, DENND11, RP11-255H23.2, MBTD1, LRBA, TRIM33, POU2F1, ZNF626, ZNF254, RESF1, ADCY2, ATAD2B, STOX2, ZNF714, JARID2, USP9X, CECR2, ZNF253, WNK3, SP4, KDM6A, PPM1L, BTAF1, LRRC8B,
RIF1, DDX17, NCOA2, CGNL1, PAIP2B, PPP2R2B, UBE3A, ZNF649, CPSF6, GRK3, ZNF431, HLA-DPB2, PHF3, ATF7IP2, ZNF92, CCDC88C, ZNF141, ACVR2B, PANK3, ZNF644, ZNF117, PCF11, VPS13A, ZNF681, ABHD12B,
CTDSPL2, ANK3, NANOG, CENPC, ZNF736, ESCO1, MYSM1, JADE1, L1TD1, SMG1, NANOGP2, ZNF850, DNMT3B, NFE2L3, PHIP, BRWD3, TET1, ZC3H6, SALL4, RALGAPA1, HOMER1, DIAPH2, MCM9, ITPR2, LIN28A,
LIG3, SCAF11, PIM2, KDM5B, PPM1B, EPB41, TRIM71, ZNF721, PRP4K, TC2N, SYNE2, NUFIP2, NAP1L3, FHIP1A, BPTF, MED12L, RP5-1155K23.4, PIKFYVE, ALMS1, ZNF519, PDE7A, ZBTB37, PEX1, TUNAR, RFX3,
FOXN3, BEND4, SP3, TPP2, LY75, DICER1, PNISR, ANKRD18CP, APPL1, LIN28B, BAZ2B, HMGCR, ARID1B, ZMYM2, SMARCAD1, RBM26, RP4-591B8.2, ICE2, INO80D, AC124312.1, TET2, ARL5A, MARCHF1, RORA, BRAF,
AFDN, SINHCAF, PGAP1, MED13, PRKCQ, ZNF730, RALGPS1, CTD-2561J22.2, ANKRD12, BNIP3P9, TEX9, SFPQ, TIAM1, ZNF675, AGTPBP1, PSIP1, STK26, WDR33, MACF1, TPTEP1, TENM1, ADGRV1, FZD3, P2RY1, RELCH,
E2F5, USP44, SEMA4D, JAKMIP2, RMND5A, CCDC186, APELA, REL, PWWP2A, ALG13, MAP3K1, TFDP2, SMARCA5, TRIM24, CRIPTO, ANGEL2, KMT2C, DDI2, MPV17L, KIAA1143, NKTR, NR6A1, TBC1D4, KDM2B, NEBL,
SECISBP2, RP11-627K11.3, SUDS3, ABI2, RAB3IP, TOP2B, COBL, SMCHD1, CDC14A, ANKRD17, ZNF711, ARAP2, PIK3C2A, AFF1, CNTNAP2, PIK3C2G, ZNF551, NHLRC2, SF3B1, DPPA4, TAF1, FNBP1L, SHPRH, FAM135A, LRIG2,
SMAD4, MIS18BP1, CRYGEP, ANKHD1, RAB11FIP4, LCK, HELLS, CDK13, FGFR2, RIMKLB, PHF14, SELENOI, CTD-2554C21.2, CCSAP, UTRN, GRID2, VASH2, TAF4B, AC024560.3, GOLGA2P5, ZNF708, HSD17B4, PALMD, RFX7, DSG1,
GABRB3, PPARGC1B, GLB1L3, ZNF292, DYRK1A, SESN3, MTF2, RNPC3, GPBP1, ZNF267, PROKR1, ADD2, FOXO1, RC3H1, TAOK1, DLG2, ALDH5A1, ADAM22, ZNF782, HELB, SMG1P1, GAN, RNF125, FUBP1, RALGAPA2,
ZC3H11A, BLTP1, TIGD1, TTC39B, GCSAM, TERF1, UNC5D, CLASP2, SEPHS1, GLDC, ZMAT1, TSPAN33, KIF5C, CALN1, ZNF770, BMPR1A, AP000769.1, CNOT6L, LRP6, MTRNR2L12, PARG, PIAS2, ZNF726, CFLAR, CYYR1
